protein insertion into plasma membrane
Canis lupus familiaris, Gene Ontology annotations

The process that results in the incorporation of a protein into a plasma membrane. Incorporation in this context means having some part or covalently attached group that is inserted into the the hydrophobic region of one or both bilayers.

Identifier: GO:0098737
Parent terms: is a protein insertion into membrane
Aspect: biological process
Evidence codes: IBA biological aspect of ancestor

Genes annotated directly (1):
- MAL (mal, T cell differentiation protein): involved in, IBA
